Compound: GW297361X
Species: Homo sapiens
Database: Probes & Drugs

Targets (25):
- MYLK3 (myosin light chain kinase 3): inhibitor; biochemical pActivity 6.97
- TTK (TTK protein kinase): inhibitor; biochemical pActivity 5.85
- FLT3 (fms related receptor tyrosine kinase 3): inhibitor; biochemical pActivity 6.1
- CDC7 (cell division cycle 7): inhibitor; biochemical pActivity 5.88
- CLK4 (CDC like kinase 4): inhibitor; biochemical pActivity 5.98
- CDKL5 (cyclin dependent kinase like 5): inhibitor; biochemical pActivity 6.35
- STK4 (serine/threonine kinase 4): inhibitor; biochemical pActivity 6.21
- CDK17 (cyclin dependent kinase 17): inhibitor; biochemical pActivity 5.85
- CDK5 (cyclin dependent kinase 5): inhibitor; biochemical pActivity 6.11
- CDK9 (cyclin dependent kinase 9): inhibitor; biochemical pActivity 5.98
- AAK1 (AP2 associated kinase 1): inhibitor; biochemical pActivity 6.1
- CSNK2A1 (casein kinase 2 alpha 1): inhibitor; biochemical pActivity 5.74
- STK26 (serine/threonine kinase 26): inhibitor; biochemical pActivity 5.98
- CDK2 (cyclin dependent kinase 2): inhibitor; biochemical pActivity 6.64
- CDK16 (cyclin dependent kinase 16): inhibitor; biochemical pActivity 6.25
- CSNK2A2 (casein kinase 2 alpha 2): inhibitor; biochemical pActivity 5.97
- BMP2K (BMP2 inducible kinase): inhibitor; biochemical pActivity 6.21
- PRKD2 (protein kinase D2): inhibitor; biochemical pActivity 5.66
- CDK6 (cyclin dependent kinase 6): inhibitor; biochemical pActivity 5.92
- RPS6KA4 (ribosomal protein S6 kinase A4): inhibitor; biochemical pActivity 5.94
- CDK1 (cyclin dependent kinase 1): biochemical pActivity 7.54
- STK3 (serine/threonine kinase 3): inhibitor; biochemical pActivity 6.25
- TNIK (TRAF2 and NCK interacting kinase): inhibitor; biochemical pActivity 5.98
- NUAK1 (NUAK family kinase 1): inhibitor; biochemical pActivity 7.47
- CSNK2A3 (casein kinase 2 alpha 3): inhibitor; biochemical pActivity 5.74
